Organism: Macaca mulatta
Source: Gene Ontology annotations
Aspect: molecular function
Evidence codes: IEA electronic annotation

Genes annotated directly (1):
- TDP2: enables, IEA

GO term: tyrosyl-RNA phosphodiesterase activity
Catalysis of the hydrolysis of a 5' tyrosyl-RNA phosphodiester bond between a protein and RNA. In picornaviruses, this covalent bond connects VPg, a viral-encoded protein essential for RNA replication, to the 5' end of all nascent picornavirus genomes; it is cleaved from viral RNA prior to its engaging in protein synthesis.
Identifier: GO:0036317
Synonyms: unlinkase activity; uridylylpolynucleotide-(5' P->O)- tyrosine phosphodiesterase activity; VPg unlinkase activity; Y-pUpN PDE activity
Parent terms: is a phosphoric diester hydrolase activity; is a catalytic activity, acting on RNA
